Organism: Danio rerio
Source: ZFIN single-gene phenotypes, by affected structure or process
Aspect: biological process

Genes whose perturbation gives this phenotype (6):
- dnaaf19 (dynein axonemal assembly factor 19): (disrupted) dnaaf19<tn222a/tn222a> ZDB-PUB-120516-10; (disrupted) WT + MO1-dnaaf19 ZDB-PUB-120516-10
- gpr22a (G protein-coupled receptor 22a): (process quality) WT + MO1-gpr22a + MO4-tp53 ZDB-PUB-141022-1; (process quality) twu34Tg + MO1-gpr22a + MO4-tp53 ZDB-PUB-141022-1
- wdr18 (WD repeat domain 18): (disrupted) AB + MO1-wdr18 ZDB-PUB-110901-31
- ccdc28b (coiled-coil domain containing 28B): (disrupted) WT + MO3-ccdc28b ZDB-PUB-121005-23
- dre-mir-129-2 (microRNA 129-2): (disrupted) WT + MO1-dre-mir-129-2 ZDB-PUB-120612-8; (disrupted) WT + MO2-dre-mir-129-2 ZDB-PUB-120612-8
- ccdc32 (coiled-coil domain containing 32): (disrupted) WT + CRISPR1-ccdc32 ZDB-PUB-200422-157; (disrupted) WT + CRISPR2-ccdc32 ZDB-PUB-200422-157

Phenotype: left/right axis specification
The establishment, maintenance and elaboration of the left/right axis. The left/right axis is defined by a line that runs orthogonal to both the anterior/posterior and dorsal/ventral axes. Each side is defined from the viewpoint of the organism rather of the observer (as per anatomical axes).
Identifier: GO:0070986
Synonyms: left-right axis specification
Parent terms: is a axis specification; part of left/right pattern formation
